# CTPase activity

Organism: Rattus norvegicus
Source: Gene Ontology annotations
Aspect: molecular function
Evidence codes: EXP inferred from experiment; IEA electronic annotation; ISO sequence orthology; ISS sequence or structural similarity

Catalysis of the reaction: CTP + H2O = CDP + H+ + phosphate. May or may not be coupled to another reaction.

Genes annotated directly (4):
- Abce1 (ATP binding cassette subfamily E member 1): enables, IEA; ISO
- Entpd1 (ectonucleoside triphosphate diphosphohydrolase 1): enables, ISS; IEA; ISO
- Entpd2 (ectonucleoside triphosphate diphosphohydrolase 2): enables, EXP PMID:10231370; EXP PMID:15362980; IEA; ISO
- Entpd7 (ectonucleoside triphosphate diphosphohydrolase 7): enables, IEA; ISO

Genes annotated directly: enables, ISO (4):
- Ddx3x (DEAD-box helicase 3, X-linked)
- Ntpcr (nucleoside-triphosphatase, cancer-related)
- Entpd3 (ectonucleoside triphosphate diphosphohydrolase 3)
- Entpd4 (ectonucleoside triphosphate diphosphohydrolase 4)

Identifier: GO:0043273
Synonyms: cytidine triphosphatase activity
Parent terms: is a ribonucleoside triphosphate phosphatase activity
